Organism: Dictyostelium discoideum
Source: Gene Ontology annotations
Aspect: biological process
Evidence codes: IDA direct assay; IMP mutant phenotype

Genes annotated directly (6):
- carA-1 (G-protein-coupled receptor): involved in, IMP PMID:9670017
- carA-2 (G-protein-coupled receptor): involved in, IMP PMID:9670017
- cudA (hypothetical protein): acts upstream of or within, IMP PMID:10821768
- drkA (DRK subfamily protein kinase): involved in, IMP PMID:31002205
- dstA (signal transducer and activator of transcription family protein): involved in, IDA PMID:9670017
- splB (protein kinase, TKL group): involved in, IDA PMID:22699506

Further genes annotated to more specific terms (6):
- dstD (signal transducer and activator of transcription family protein)
- DDB_G0290073 (hypothetical protein)
- dstB (signal transducer and activator of transcription family protein)
- DDB_G0293846 (hypothetical protein)
- dstC (signal transducer and activator of transcription family protein)
- DDB_G0279767 (hypothetical protein)

GO term: cell surface receptor signaling pathway via STAT
An intracellular signal transduction process in which STAT proteins (Signal Transducers and Activators of Transcription) convey a signal to trigger a change in the activity or state of a cell. The STAT cascade begins with receptor activation followed by activation of STAT proteins by kinases. It proceeds through STA dimerization and subsequent nuclear translocation of STAT proteins, and ends with regulation of target gene expression by STAT proteins.
Identifier: GO:0097696
Synonyms: kinase activated-STAT cascade; kinase-STAT cascade; receptor signaling pathway via STAT; STAT signalling pathway
Parent terms: is a cell surface receptor signaling pathway
Child terms with annotated genes: cell surface receptor signaling pathway via JAK-STAT (7)
